stxbp2
Homo sapiens, Harmonizome dataset GeneRIF Biological Term Annotations

syntaxin binding protein 2. This gene encodes a member of the STXBP/unc-18/SEC1 family. The encoded protein is involved in intracellular trafficking, control of SNARE (soluble NSF attachment protein receptor) complex assembly, and the release of cytotoxic granules by natural killer cells. Mutations in this gene are associated with familial hemophagocytic lymphohistiocytosis. Alternatively spliced transcript variants encoding different isoforms have been noted for this gene. [provided by RefSeq, Jan 2013] (NCBI Entrez Gene Database, 6813)

Set type: biological term
Association: gene-biological term associations from literature-supported statements describing functions of genes
Measurement: association by literature curation

Genes (3):
PRF1 STXBP2 UNC13D
